GO term: elongator holoenzyme complex
Species: Sus scrofa
Database: Gene Ontology annotations
Description: A heterohexameric protein complex composed two discrete heterotrimeric subcomplexes that is involved in modification of wobble nucleosides in tRNA.
Identifier: GO:0033588
Parent terms: is a intracellular protein-containing complex; is a catalytic complex
Aspect: cellular component
Evidence codes: IBA biological aspect of ancestor; IEA electronic annotation

Genes annotated directly (2):
- ELP3 (elongator acetyltransferase complex subunit 3): part of, IBA; IEA
- ELP2 (elongator acetyltransferase complex subunit 2): part of, IEA

Genes annotated directly: part of, IEA; IBA (4):
ELP1, ELP4, ELP5, ELP6
